Organism: Rattus norvegicus
Source: Gene Ontology annotations
Aspect: molecular function
Evidence codes: IBA biological aspect of ancestor; IDA direct assay; IEA electronic annotation; IMP mutant phenotype; ISO sequence orthology; TAS traceable author statement

Genes annotated directly (5):
- Agtr1a: enables, IEA; ISO
- Dear: enables, IMP PMID:9508787
- Agtr2: enables, TAS PMID:14664700; IDA PMID:8227011; IEA; IBA; 1 more
- Agtrap (angiotensin II receptor-associated protein): enables, IEA; ISO
- Agtr1b: enables, IEA

GO term: angiotensin type II receptor activity
An angiotensin receptor activity that acts via Gi protein coupling and cGMP (NO) generation, and may also act via additional signaling mechanisms.
Identifier: GO:0004945
Parent terms: is a angiotensin receptor activity
